Organism: Homo sapiens
Source: Enrichr library BioPlex 2017
Set type: proteins that physically interact with the named protein or belong to its complex
Resource: http://bioplex.hms.harvard.edu/

Genes (24):
CBX8, LTV1, RNF2, PDP1, PHC3, CBX2, PHC1, BCORL1, KLHL25, RING1, RYBP, CBX4, SCML1, CBX6, TPM2, PHC2, LANCL2, CBX7, BMI1, ENDOG, GOPC, YAF2, SCMH1, NFS1

Set: PCGF2
